Notamacropus parma: curated Gene Ontology annotations
Source: UniProt-GOA
Evidence codes: ISS sequence or structural similarity

mitochondrial inner membrane (cellular component, GO:0005743)
- COX5A (Cytochrome c oxidase subunit 5A, mitochondrial): located in, ISS
